# Acute Myeloid Leukemia Arising from Previous Myelodysplastic Syndrome

Organism: Homo sapiens
Source: Enrichr library DisGeNET
Set type: genes associated with a disease
Resource: https://www.disgenet.org

Genes (39):
ABCB1, CCR7, CDKN2A, CFC1, CTNNA1, CXCL8, CXCR2, DDX10, DERL1, DNMT1, EGR1, ETV6, FLT3, GAB2, GATA2, GSTM1, GSTT1, HOXA9, HOXC@, HOXD13, HOXD@, IRF1, KMT2A, MECOM, MSH2,
NQO1, NUP98, PAFAH1B1, PRDM16, RMI1, RTEL1, RUNX1, SF3B1, TBC1D9, TET2, TP53, TRIB1, UHMK1, YWHAE
